Gene list: GOBP_PROTEIN_LOCALIZATION_TO_CELL_SURFACE
Species: Mus musculus
Database: MSigDB 2026.2.Mm, GO biological process
Description: protein localization to cell surface
Exact source: GO:0034394

Members (76):
- Rangrf (RAN guanine nucleotide release factor)
- Synj2bp (synaptojanin 2 binding protein)
- Plaur (plasminogen activator, urokinase receptor)
- Angpt1 (angiopoietin 1)
- Tax1bp3 (Tax1 (human T cell leukemia virus type I) binding protein 3)
- Abca7 (ATP-binding cassette, sub-family A member 7)
- Emp2 (epithelial membrane protein 2)
- Gopc (golgi associated PDZ and coiled-coil motif containing)
- Mesd (mesoderm development LRP chaperone)
- Fcnb (ficolin B)
- Gga2 (golgi associated, gamma adaptin ear containing, ARF binding protein 2)
- Stx3 (syntaxin 3)
- Snx33 (sorting nexin 33)
- Abca12 (ATP-binding cassette, sub-family A member 12)
- Tsc2 (TSC complex subunit 2)
- Rab11a (RAB11A, member RAS oncogene family)
- Gga1 (golgi associated, gamma adaptin ear containing, ARF binding protein 1)
- Fgf7 (fibroblast growth factor 7)
- Arf6 (ARF GTPase 6)
- Kcnab2 (potassium voltage-gated channel, shaker-related subfamily, beta member 2)
- Plk2 (polo like kinase 2)
- Gga3 (golgi associated, gamma adaptin ear containing, ARF binding protein 3)
- Stx4a (syntaxin 4A (placental))
- Akt1 (Akt serine/threonine kinase 1)
- Flna (filamin, alpha)
- Ank2 (ankyrin 2, brain)
- Ptprk (protein tyrosine phosphatase receptor type K)
- Abca2 (ATP-binding cassette, sub-family A member 2)
- Gbf1 (golgi-specific brefeldin A-resistance factor 1)
- Actn2 (actinin alpha 2)
- Fbln5 (fibulin 5)
- Ap3b1 (adaptor-related protein complex 3, beta 1 subunit)
- Ptpru (protein tyrosine phosphatase receptor type U)
- Nlgn2 (neuroligin 2)
- Cdh1 (cadherin 1)
- Map1a (microtubule-associated protein 1 A)
- Nedd4l (neural precursor cell expressed, developmentally down-regulated gene 4-like)
- Lrig2 (leucine-rich repeats and immunoglobulin-like domains 2)
- Hfe (homeostatic iron regulator)
- Agap2 (ArfGAP with GTPase domain, ankyrin repeat and PH domain 2)
- Washc1 (WASH complex subunit 1)
- Tyrobp (TYRO protein tyrosine kinase binding protein)
- Hsp90ab1 (heat shock protein 90 alpha (cytosolic), class B member 1)
- Tm9sf4 (transmembrane 9 superfamily member 4)
- Erbb4 (erb-b2 receptor tyrosine kinase 4)
- Picalm (phosphatidylinositol binding clathrin assembly protein)
- Vps54 (VPS54 GARP complex subunit)
- Tmem35a (transmembrane protein 35A)
- Unc50 (unc-50 homolog)
- Astn2 (astrotactin 2)
- Commd1 (COMM domain containing 1)
- Cd247 (CD247 antigen)
- Rab11b (RAB11B, member RAS oncogene family)
- Tnf (tumor necrosis factor)
- Ctnnb1 (catenin beta 1)
- Tor1a (torsin family 1, member A (torsin A))
- Ric3 (RIC3 acetylcholine receptor chaperone)
- Rab11fip5 (RAB11 family interacting protein 5 (class I))
- Lypd11 (Ly6/PLAUR domain containing 11)
- Jam3 (junction adhesion molecule 3)
- Cd177 (CD177 antigen)
- Gpihbp1 (GPI-anchored HDL-binding protein 1)
- Egf (epidermal growth factor)
- Fgf10 (fibroblast growth factor 10)
- Cachd1 (cache domain containing 1)
- Prrt1 (proline-rich transmembrane protein 1)
- Abcc1 (ATP-binding cassette, sub-family C member 1)
- Ephb2 (Eph receptor B2)
- Usp4 (ubiquitin specific peptidase 4)
- Tm2d3 (TM2 domain containing 3)
- Vcl (vinculin)
- Gpm6b (glycoprotein m6b)
- Lypd10 (Ly6/PLAUR domain containing 10)
- Leprot (leptin receptor overlapping transcript)
- Fcer1g (Fc receptor, IgE, high affinity I, gamma polypeptide)
- Gpd1l (glycerol-3-phosphate dehydrogenase 1-like)
